Organism: Homo sapiens
Source: Harmonizome dataset GO Biological Process Annotations 2015
Set type: biological process

Genes (7):
CNR1 ACADL ACACB AKT1 SIRT4 PLIN5 ACADVL

Set: negative regulation of fatty acid oxidation
Any process that stops, prevents, or reduces the frequency, rate or extent of fatty acid oxidation. (Gene Ontology, GO_0046322)
Link: http://amigo.geneontology.org/amigo/term/GO:0046322
